Organism: Homo sapiens
Source: DisGeNET, all sources
Class: Laboratory Procedure

Score 0.1 to 0.3 (16):
- ABO (ABO, alpha 1-3-N-acetylgalactosaminyltransferase and alpha 1-3-galactosyltransferase)
- F7 (coagulation factor VII)
- F10 (coagulation factor X)
- GCKR (glucokinase regulator)
- HNF4A (hepatocyte nuclear factor 4 alpha)
- SCN2A (sodium voltage-gated channel alpha subunit 2)
- VWF (von Willebrand factor)
- PROCR (protein C receptor)
- MCF2L (MCF.2 cell line derived transforming sequence like)
- TSKU (tsukushi, small leucine rich proteoglycan)
- TRPC4AP (transient receptor potential cation channel subfamily C member 4 associated protein)
- NAPB (NSF attachment protein beta)
- MS4A6A (membrane spanning 4-domains A6A)
- DSN1 (DSN1 component of MIS12 kinetochore complex)
- REEP3 (receptor accessory protein 3)
- JAZF1-AS1 (JAZF1 antisense RNA 1)

Disease: Factor VII measurement
UMLS: C2825856
